# negative regulation of natural killer cell mediated cytotoxicity

Organism: Mus musculus
Source: Gene Ontology annotations
Aspect: biological process
Evidence codes: IDA direct assay; IEA electronic annotation; IGI genetic interaction; IMP mutant phenotype; ISO sequence orthology; ISS sequence or structural similarity

Any process that stops, prevents, or reduces the rate of natural killer mediated cytotoxicity.

Genes annotated directly (11):
- Nectin4 (nectin cell adhesion molecule 4): acts upstream of or within, ISO | involved in, IEA; ISO
- Sh2d1b2 (SH2 domain containing 1B2): acts upstream of or within, IMP (negatively regulates natural killer cell mediated cytotoxicity) PMID:16127454 | involved in, IEA
- Tigit (T cell immunoreceptor with Ig and ITIM domains): acts upstream of or within, ISO | involved in, ISO
- Klrb1b (killer cell lectin-like receptor subfamily B member 1B): acts upstream of or within, IDA PMID:10229823; IDA PMID:10229828; IDA PMID:12858173; IDA PMID:14990792; 1 more
- Grb2 (growth factor receptor bound protein 2): acts upstream of or within, ISO | involved in, IEA; ISO
- Crk (Crk proto-oncogene, adaptor protein): involved in, ISO; IEA
- Arrb2 (arrestin, beta 2): involved in, IEA; ISO
- Sh2d1b1 (SH2 domain containing 1B1): acts upstream of or within, IMP (negatively regulates natural killer cell mediated cytotoxicity) PMID:16127454 | involved in, IEA
- Klrd1 (killer cell lectin-like receptor, subfamily D, member 1): involved in, ISS; IEA; ISO
- Inpp5d (inositol polyphosphate-5-phosphatase D): involved in, IEA; ISO
- Nectin2 (nectin cell adhesion molecule 2): acts upstream of or within, ISO | involved in, IEA; ISO

Genes annotated directly: involved in, ISO (4):
Igf2, Gfer, Pvr, Clec12b

Further genes annotated to more specific terms (16):
Ceacam1, Clec2d, Havcr2, Klre1, Lgals9, Serpinb9, Serpinb9b, Serpinb9c, Serpinb9d, Serpinb9e, Serpinb9f, Serpinb9g, Serpinb9h, Tap1, Tap2, Tgfb1

Identifier: GO:0045953
Synonyms: down regulation of natural killer cell mediated cytotoxicity; down-regulation of natural killer cell mediated cytotoxicity; downregulation of natural killer cell mediated cytotoxicity; negative regulation of natural killer cell mediated cell death; negative regulation of natural killer cell mediated cell killing; negative regulation of NK cell mediated cell death
Parent terms: is a negative regulation of leukocyte mediated cytotoxicity; is a negative regulation of natural killer cell mediated immunity; is a regulation of natural killer cell mediated cytotoxicity
Regulates: negatively regulates natural killer cell mediated cytotoxicity
Child terms with annotated genes: negative regulation of natural killer cell mediated cytotoxicity directed against tumor cell target (4); protection from natural killer cell mediated cytotoxicity (11); negative regulation of natural killer cell degranulation (1)
